Regulator: mmu-miR-301b-3p
Species: Mus musculus
Database: RegNetwork

Targets (847):
A630012P03Rik, Aak1, Abca1, Abcb7, Abcc5, Abhd3, Abi2, Abraxas2, Acbd3, Acbd5, Acer2, Acsl1, Acsl4, Acvr1, Acvr1c, Acvr2a, Acyp2, Adam10, Adam12, Adam23, Adamts18, Adamts19, Adamts20, Adcy1, Adcy2,
Aff1, Afg3l2, Agfg1, Aggf1, Ago1, Ago4, Agtr1a, AI837181, Ak4, Akap1, Akap4, Akap7, Alkal2, Anapc5, Ankib1, Ankrd12, Ankrd28, Ankrd44, Apcdd1, Appl1, Ar, Arap2, Arfgef1, Arfip1, Arhgap1,
Arhgap12, Arhgap21, Arhgap35, Arhgef12, Arid4b, Arid5a, Arl6ip1, Arl8b, Armcx1, Arpp19, Arrdc3, Arx, Asxl2, Atf7, Atg14, Atg16l1, Atp11a, Atp2b2, Atp6v1b2, Atp9b, Atrn, Atrx, Atxn1, Atxn1l, Avil,
AY761184, B230219D22Rik, B3galnt1, B4galt5, Bach2, Bahd1, Barhl2, Baz2a, BC003266, BC017647, BC030336, BC037034, BC057022, BC065397, BC094916, Bcl11a, Bcl2l11, Birc6, Blcap, Bmp5, Bmpr1b, Bmpr2, Bnip2, Bptf, Brwd1,
Btaf1, Btbd10, Btbd3, Btbd7, Btf3l4, Btg1, C1galt1, C2cd5, Cacna2d1, Cad, Cadm2, Calm2, Calu, Camk2n1, Camta1, Canx, Caprin2, Carmil1, Casd1, Cbfb, Cblb, Ccdc126, Ccdc169, Ccdc83, Ccdc85a,
Ccdc88a, Ccna2, Ccnl2, Ccny, Cd69, Cdc14a, Cdk19, Cds1, Ceacam13, Cenpo, Cep120, Cep170, Cerk, Cfl2, Chd9, Chic1, Chmp3, Chmp4c, Chst1, Cited2, Clcn3, Clcn4, Clcn5, Clec4a3, Clock,
Cltc, Cluh, Cmpk1, Cnep1r1, Cnih1, Cnot2, Cnot4, Cnot7, Cnr1, Col19a1, Coq10a, Cpeb1, Creb1, Csf1, Csmd1, Csnk1g1, Csnk2a1, Cstf3, Ctps1, Cul5, Cxcl13, Cxxc4, Cyld, Cyp7b1, Daam1,
Dazl, Dcbld2, Dcp1a, Dcp2, Dctn6, Dcun1d3, Ddhd2, Ddx6, Defa29, Degs1, Dennd10, Dennd1a, Dennd4c, Dennd5a, Dgke, Dicer1, Dip2a, Dip2c, Dlc1, Dlg2, Dll1, Dlx5, Dmtn, Dnajc18, Dnal1,
Dnm2, Dock3, Dpysl2, Dsel, Dynll2, E2f2, E2f7, Eda, Edem1, Eea1, Efnb2, Eif4e2, Eif4e3, Elavl2, Elavl4, Elk3, Elp3, Endod1, Enpp5, Eogt, Ep300, Epc1, Epc2, Ephb4, Eps15,
Erbin, Erc1, Ereg, Erlec1, Erlin1, Errfi1, Etl4, F13b, Fam120c, Fam13a, Fam20b, Fam234a, Fam43a, Fam53b, Fastk, Fbxo11, Fbxo28, Fbxo48, Fcrla, Fermt2, Fgf7, Fmr1, Fndc4, Fosl2, Foxf2,
Foxg1, Frmd6, Fstl5, Fubp1, Fut9, Fzd4, G0s2, G3bp2, Gabrb2, Gadd45a, Gap43, Garem1, Gca, Gda, Gfod1, Gja1, Gjd2, Gm15127, Gml2, Gnai1, Gnpnat1, Golt1b, Gpatch8, Gpcpd1, Grb10,
Grm7, Gsap, Gsc, Gse1, Gtf2h1, Habp4, Hadhb, Has2, Has3, Hat1, Hbp1, Hbs1l, Hc, Hdac2, Hecw2, Heg1, Hes7, Hhex, Hivep1, Hivep2, Hjv, Hlf, Hnrnpdl, Hnrnpr, Hoxa3,
Hoxa5, Hoxb3, Hprt1, Hrk, Hs3st1, Hs3st5, Hspa4, Hspa4l, Htr5a, Idh1, Ier3ip1, Igf2bp1, Ikzf4, Ikzf5, Il19, Il6st, Immt, Impdh1, Inhbb, Ino80, Insyn2b, Ipcef1, Irf1, Irx3, Isx,
Itga9, Itpk1, Itpkb, Itpr1, Itpripl2, Itsn2, Ivns1abp, Jade1, Jakmip1, Jarid2, Jcad, Jph3, Jtb, Katnbl1, Kbtbd2, Kbtbd8, Kcna1, Kcna4, Kcnj10, Kcnq2, Kctd20, Kdm2a, Kdm7a, Kif18a, Kifc1,
Kit, Klf6, Klhdc8a, Klhl20, Kmt2a, Kmt2c, Kmt5b, Kpnb1, Laptm4a, Lclat1, Lcorl, Ldaf1, Ldhb, Ldlrad4, Lgalsl, Limd2, Limk2, Lin28a, Lipa, Lnpep, Lonrf1, Lonrf3, Lrch1, Lrig1, Lrp12,
Lrp2, Lrp4, Lrp8, Lrrc41, Lrrd1, Lrrtm2, Lsm11, Macir, Maf, Mafb, Maml1, Map2k1, Map3k12, Map3k14, Map3k9, Map4, Map4k4, Mapk1, Mapk10, Mapre1, Mapre3, Marchf11, Mark3, Mat2b, Matr3,
Mb21d2, Mbnl1, Mbnl3, Mcam, Mctp1, Mdfic, Mecp2, Med12l, Med15, Meis1, Memo1, Meox1, Meox2, Mex3d, Mfap3l, Mfsd2a, Mfsd6, Mgst3, Mid1ip1, Mier1, Mier3, Miga1, Miga2, Mir99ahg, Mlec,
Mllt10, Mllt6, Mlxipl, Mmgt1, Mphosph9, Mpp2, Mpped2, Mreg, Ms4a4b, Mtcl1, Mtf1, Mtln, Mtmr12, Mtmr4, Mtus2, Mup1, Mup11, Mup2, Mup20, Mup3, Mup4, Mup5, Myb, Mybl1, Myh1,
Myl12b, Myo5a, Myt1, Myt1l, Naa30, Naa35, Naa50, Nab2, Nacc2, Nap1l3, Nbea, Nckap5, Ndel1, Nek9, Neurod1, Neurog1, Nf1, Nfatc3, Nfia, Nfib, Nfic, Nhlh2, Nlrp4c, Nnat, Noct,
Nol4, Nova1, Nox4, Npat, Npepl1, Nptn, Nptx1, Nr2c2ap, Nr6a1, Nrarp, Nrbf2, Nrp2, Nsd1, Nsd3, Ntrk2, Nucks1, Nudt10, Numa1, Nup153, Nup35, Odf4, Olfml3, Osbpl11, Osbpl6, Ott,
Otud4, Otx2, Pabpc5, Pafah1b1, Palmd, Pals2, Pan3, Pank3, Parm1, Pate14, Pax9, Pbrm1, Pcca, Pcdh10, Pcdh11x, Pcnx1, Pde1a, Pdgfra, Pdk4, Pea15a, Peli1, Phactr2, Phaf1, Phf12, Phf20,
Phf3, Phip, Pi4k2b, Picalm, Piga, Pik3cb, Pik3ip1, Pip4p1, Pip4p2, Pitpnm2, Plaa, Plcb1, Pld2, Pmepa1, Polq, Pou4f1, Pparg, Ppp1r9a, Ppp2r1b, Ppp2r5e, Ppp6r1, Ppp6r3, Prdm15, Prkaa1, Prnp,
Prr14l, Prr5l, Psap, Psd, Psd3, Pten, Ptges3, Ptgfrn, Ptp4a1, Ptpn14, Ptpn22, Ptprd, Ptprg, Ptprm, Pwwp2a, Pxk, Pxylp1, Qki, Qser1, Qtman, R3hdm1, Rab1, Rab12, Rab14, Rab30,
Rab34, Rab5a, Rab5b, Rab9b, Rai2, Ralbp1, Rap2c, Rapgef4, Rasd1, Rasef, Rbbp8, Rbfox2, Rbm33, Rbsn, Rc3h2, Rchy1, Relch, Reps2, Rfx7, Rictor, Rlim, Rmc1, Rmnd5a, Rnase2a, Rnf128,
Rnf145, Rnf2, Rnf216, Rnf38, Rnf44, Rnpepl1, Ro60, Robo1, Robo2, Rpa2, Rpgr, Rsrp1, Rtca, Rtn1, Rtn3, Runx1t1, Runx2, Runx3, Rybp, S1pr1, Sacm1l, Sall3, Samtor, Sash1, Saxo6,
Sbno1, Sc5d, Scaf11, Scml4, Scn8a, Scrg1, Scrt1, Sec61a1, Sel1l3, Selenoi, Setd7, Sfpq, Sgcb, Sgms1, Sh3d19, Sik1, Sirt7, Skida1, Skp1, Slain1, Slc17a1, Slc1a2, Slc24a2, Slc25a21, Slc25a32,
Slc30a6, Slc35f3, Slc6a5, Slc7a11, Slc8a1, Slf2, Slmap, Smad2, Smad5, Smarcd2, Smchd1, Smndc1, Smoc1, Smoc2, Snap25, Snip1, Snph, Snx2, Snx27, Snx5, Snx7, Socs5, Socs6, Son, Sos2,
Sowahb, Sox21, Sp1, Spag1, Spart, Spata2, Spdl1, Spen, Sphk2, Spire1, Spock1, Spopl, Spry4, Spty2d1, Srsf11, Srsf2, Srsf7, St18, St6galnac3, St8sia3, St8sia5, Stam, Stard13, Stc1, Stim2,
Stimate, Stk38l, Stox2, Stx6, Stxbp4, Stxbp5, Sulf1, Suv39h1, Svep1, Sybu, Syncrip, Syt2, Szrd1, Taf4, Taf4b, Taf9, Tanc2, Taok1, Tardbp, Tbc1d12, Tbc1d8, Tbcel, Tbl1xr1, Tcea1, Tcf4,
Tdrd7, Tent5b, Tesk2, Tfcp2l1, Tgfb2, Tgfbr1, Tgfbr2, Thsd7a, Tiam2, Timp2, Tmem151b, Tmem50b, Tmem63b, Tmem9b, Tmtc4, Tnf, Tnfrsf1b, Tnfsf11, Tnpo1, Tnrc6a, Tnrc6b, Tnrc6c, Tob1, Tob2, Togaram1,
Tpp1, Trim2, Trim3, Trim37, Trp53inp1, Trp63, Trpc3, Trpc6, Trps1, Tsc1, Tspoap1, Tspyl2, Ttc39b, Tvp23a, Txndc12, Txnip, Tyw2, Uba3, Ubap2l, Ubc, Ube2b, Ube2d1, Ube2d2a, Ube2d3, Ube4b,
Ubl3, Ubn2, Ubxn2b, Ucp3, Ugcg, Ugt8a, Ulk2, Ulk3, Usp24, Usp32, Usp33, Usp47, Usp48, Usp8, Uts2b, Vbp1, Vcf1, Vdac2, Vipas39, Vps29, Vps36, Vps37a, Vps37b, Vsig10, Wasl,
Wdr1, Wdr47, Wif1, Wnt1, Wnt2b, Wwp1, Xiap, Xlr, Xrcc4, Ythdf2, Zbtb18, Zbtb33, Zbtb4, Zbtb44, Zbtb7a, Zbtb7b, Zc3h7a, Zcchc14, Zcchc2, Zeb1, Zeb2, Zfc3h1, Zfp113, Zfp142, Zfp148,
Zfp217, Zfp275, Zfp282, Zfp365, Zfp366, Zfp367, Zfp410, Zfp704, Zfp784, Zfp800, Zfp827, Zfp91, Zfpm2, Zfyve26, Zhx1, Zic3, Zkscan8, Zmat3, Zmym2, Znrf1, Znrf3, Zxdb
